Organism: Gallus gallus
Source: Gene Ontology annotations
Aspect: biological process
Evidence codes: IBA biological aspect of ancestor; IEA electronic annotation

Genes annotated directly (4):
- AGXT (alanine-glyoxylate aminotransferase): involved in, IEA
- CBS (cystathionine beta-synthase): involved in, IEA
- SHMT1 (serine hydroxymethyltransferase 1): involved in, IEA
- SRRL (serine racemase): involved in, IBA

GO term: L-serine catabolic process
The chemical reactions and pathways resulting in the breakdown of L-serine.
Identifier: GO:0006565
Synonyms: L-serine breakdown; L-serine catabolism; L-serine degradation
Parent terms: is a L-serine metabolic process; is a amino acid catabolic process; is a proteinogenic amino acid catabolic process
